Organism: Mus musculus
Source: Mouse Genome Informatics, Mammalian Phenotype annotations of single-gene genotypes

Genes whose perturbation gives this phenotype (7):
- Apoe (apolipoprotein E): Apoe<tm1(APOE_i4)Sfu>/Apoe<tm1(APOE_i4)Sfu> PMID:10655544
- Dhcr7 (7-dehydrocholesterol reductase): Dhcr7<tm1Gst>/Dhcr7<tm1Gst> PMID:11560960
- Npc1 (NPC intracellular cholesterol transporter 1): Npc1<m1N>/Npc1<m1N> PMID:11138930
- Srebf2 (sterol regulatory element binding factor 2): Srebf2<lop13>/Srebf2<lop13> PMID:21858719
- Hfe (homeostatic iron regulator): Hfe<tm2Sly>/Hfe<tm2Sly> PMID:24439478
- Mbp (myelin basic protein): Mbp<shi>/Mbp<shi> PMID:2547434
- Sc5d (sterol-C5-desaturase): Sc5d<tm1Fdp>/Sc5d<tm1Fdp> PMID:12812989

Phenotype: decreased brain cholesterol level
less than normal amount in the brain of the principal sterol of vertebrates and the precursor of many steroids, including bile acids and steroid hormones; it is a component of the plasma membrane lipid bilayer and of plasma lipoproteins and can be found in all animal tissues
Identifier: MP:0010161
Synonyms: reduced brain cholesterol level
Parent terms: is a decreased cholesterol level; is a decreased brain sterol level; is a abnormal brain cholesterol level
